Gene list: tendon formation (GO:0035992)
Species: Danio rerio
Database: FishEnrichr library GO Biological Process GeneRIF Predicted zscore
Set type: genes predicted for the term from their co-expression with genes already linked to it

Genes (93):
lum, frem3, ackr3b, gli2a, wls, klf6a, aqp3a, dlx3b, boc, egfl6, col2a1a, serpinh1b, dlx5a, and1, col1a1a, hapln1a, ednraa, six1b, mdka, col18a1a, col4a6, col10a1a, mmp14b, hmcn2, col12a1a,
mmp14a, mmp2, smad1, adgra2, ism1, fzd2, fgfr2, shha, pard6gb, vwa2, fbln1, col1a2, abcc6a, itga8, nog2, sema3d, sox9a, meis1b, col2a1b, igfbp3, s1pr1, crabp2a, creb3l2, sparc, yap1,
quob, srgap2, ajuba, twist3, and2, cdon, hey1, pdgfra, wnt5a, sulf1, thbs4b, col12a1b, plod1a, foxc1b, bmper, hes1, sdc2, net1, col1a1b, ifitm5, sox5, ccdc80, prdm5, col11a2, bmp2a,
pax9, fras1, tgfb3, nkx3-2, itgb1a, adgrg6, kremen1, atoh8, slit3, sfrp2, sp9, col4a5, inppl1a, cav1, loxl3b, fgfrl1b, wnt5b, inhbb
